GO term: respiratory chain complex I
Species: Xenopus laevis
Database: Gene Ontology annotations
Description: Respiratory chain complex I is an enzyme of the respiratory chain. It consists of several polypeptide chains and is L-shaped, with a horizontal arm lying in the membrane and a vertical arm that projects into the matrix. The electrons of NADH enter the chain at this complex.
Identifier: GO:0045271
Synonyms: NADH dehydrogenase (ubiquinone) complex; NADH dehydrogenase complex (ubiquinone); NADH-Q oxidoreductase complex
Parent terms: is a NADH dehydrogenase complex; is a respiratory chain complex; is a transmembrane transporter complex
Aspect: cellular component
Evidence codes: IEA electronic annotation

Genes annotated directly: part of, IEA (25):
ndufa11.S ndufa12.S ndufa13.L ndufab1.S ndufaf2.L ndufa8.S ndufb10.S ndufa6.S ndufs2.S ndufs2.L ndufs1.S ndufa3.L ndufa2.L ndufa3.S ndufa6.L ndufa8.L ndufa11.L ndufb3.L ndufv1.L ndufs1.L ndufb2.S ndufb3.S ndufs6.L ndufv2.L ndufs6.S
